MP_ABSENT_DUCTUS_VENOSUS_VALVE
Mus musculus, MSigDB 2026.2.Mm, Mammalian Phenotype Ontology

absence of the valve present on the right side of the ductus venosus at the site of the junction with the inferior vena cava

Exact source: MP:0013876

Members (31):
- 1700067K01Rik (RIKEN cDNA 1700067K01 gene)
- 4933434E20Rik
- Actn4 (actinin alpha 4)
- Adamts3 (ADAM metallopeptidase with thrombospondin type 1 motif 3)
- Adcy9 (adenylate cyclase 9)
- Anks6 (ankyrin repeat and sterile alpha motif domain containing 6)
- Atg16l1 (autophagy related 16 like 1)
- Atp11a (ATPase, class VI, type 11A)
- B9d2 (B9 protein domain 2)
- Cfap53 (cilia and flagella associated protein 53)
- Chtop (chromatin target of PRMT1)
- Col4a2 (collagen, type IV, alpha 2)
- Coro1c (coronin, actin binding protein 1C)
- Crim1 (cysteine rich transmembrane BMP regulator 1)
- Ehbp1l1 (EH domain binding protein 1-like 1)
- Flvcr2 (feline leukemia virus subgroup C cellular receptor 2)
- H13 (histocompatibility 13)
- Hmgxb3 (HMG box domain containing 3)
- Morc2a (microrchidia 2A)
- Nsun2 (NOL1/NOP2/Sun domain family member 2)
- Pth1r (parathyroid hormone 1 receptor)
- Rpgrip1l (Rpgrip1-like)
- Setd5 (SET domain containing 5)
- Sh3pxd2a (SH3 and PX domains 2A)
- Smg9 (SMG9 nonsense mediated mRNA decay factor)
- Ssr2 (signal sequence receptor, beta)
- Tcf7l2 (transcription factor 7 like 2, T cell specific, HMG box)
- Tent5c (terminal nucleotidyltransferase 5C)
- Traf6 (TNF receptor-associated factor 6)
- Trappc9 (trafficking protein particle complex 9)
- Tulp4 (TUB like protein 4)
